malate transmembrane transport (GO:0071423)
Mus musculus, miEAA, GO Annotations indirect mature

microRNAs (1):
mmu-miR-362-5p
